Sufentanil citrate
Homo sapiens, DSigDB

Evidence: approved drug, PubChem bioassay activity

Targets (10):
- ABHD5 (abhydrolase domain containing 5, lysophosphatidic acid acyltransferase): IC50 2.555 uM; IC50 2.713 uM
- NR1H4 (nuclear receptor subfamily 1 group H member 4)
- TDP1 (tyrosyl-DNA phosphodiesterase 1): Potency 13.6854 uM; Potency 24.3365 uM
- NFE2L2 (NFE2 like bZIP transcription factor 2): Ratio Potency (uM) 24.3151 uM; Potency 27.282 uM
- PLIN5 (perilipin 5): IC50 2.555 uM; IC50 2.713 uM
- OPRM1 (opioid receptor mu 1)
- PLIN1 (perilipin 1): IC50 2.092 uM
- OPRD1 (opioid receptor delta 1)
- HNF4A (hepatocyte nuclear factor 4 alpha)
- AR (androgen receptor): Ratio Potency (uM) 57.0625 uM; AR Potency (uM) 68.5199 uM
